Gene set: PMC5849426 F7
Species: Homo sapiens
Database: Enrichr library PFOCR Pathways 2023
Study: PMC5849426
Set type: genes read from a pathway figure of a published paper
Resource: https://pfocr.wikipathways.org/

Genes (9):
EHF, EPAS1, FEZF2, HDAC3, NFIB, PAX1, POU2F3, SPIB, TEC
